GO term: cellular response to phorbol 13-acetate 12-myristate
Species: Sus scrofa
Database: Gene Ontology annotations
Description: Any process that results in a change in state or activity of a cell (in terms of movement, secretion, enzyme production, gene expression, etc.) as a result of a phorbol 13-acetate 12-myristate stimulus.
Identifier: GO:1904628
Synonyms: cellular response to phorbol 12-tetradecanoate 13-acetate; cellular response to response to PMA; cellular response to tetradecanoylphorbol acetate; cellular response to TPA
Parent terms: is a cellular response to lipid; is a cellular response to alcohol; is a cellular response to ketone; is a response to phorbol 13-acetate 12-myristate
Aspect: biological process
Evidence codes: IEA electronic annotation

Genes annotated directly (3):
- ADAM15 (ADAM metallopeptidase domain 15): involved in, IEA
- MAP4K1 (mitogen-activated protein kinase kinase kinase kinase 1): involved in, IEA
- SPHK2 (sphingosine kinase 2): involved in, IEA
